GO term: actin filament bundle organization
Species: Danio rerio
Database: Gene Ontology annotations
Description: A process that results in the assembly, arrangement of constituent parts, or disassembly of an actin filament bundle.
Identifier: GO:0061572
Parent terms: is a actin filament organization
Child terms with annotated genes: actin filament bundle assembly (21); actin filament bundle distribution (3); formin-nucleated actin cable organization (2)
Aspect: biological process
Evidence codes: IBA biological aspect of ancestor; IEA electronic annotation

Genes annotated directly (1):
- rflnb (refilin B): involved in, IEA; IBA

Further genes annotated to more specific terms (24):
- marchf7 (membrane-associated ring finger (C3HC4) 7)
- baiap2l1a (BAR/IMD domain containing adaptor protein 2 like 1a)
- lcp1 (lymphocyte cytosolic protein 1 (L-plastin))
- rhoac (ras homolog gene family, member Ac)
- si:ch211-218o21.4 (si:ch211-218o21.4)
- spire1a (spire-type actin nucleation factor 1a)
- myh9b (myosin, heavy chain 9b, non-muscle)
- shtn1 (shootin 1)
- limd2 (LIM domain containing 2)
- baiap2l2b (BAR/IMD domain containing adaptor protein 2 like 2b)
- baiap2l1b (BAR/IMD domain containing adaptor protein 2 like 1b)
- itgb5 (integrin subunit beta 5)
- baiap2a (BAR/IMD domain containing adaptor protein 2a)
- fscn1b (fascin actin-bundling protein 1b)
- arhgef11 (Rho guanine nucleotide exchange factor 11)
- lima1b (LIM domain and actin binding 1b)
- spire2 (spire-type actin nucleation factor 2)
- sdc4 (syndecan 4)
- si:ch211-236d3.4 (si:ch211-236d3.4)
- fam171a1 (family with sequence similarity 171 member A1)
- pls3 (plastin 3 (T isoform))
- pls1 (plastin 1 (I isoform))
- aif1l (allograft inflammatory factor 1 like)
- myh10 (myosin, heavy chain 10, non-muscle)
